combined oxidative phosphorylation deficiency 30
Rattus norvegicus, Alliance of Genome Resources disease annotations

A combined oxidative phosphorylation deficiency that has material basis in homozygous or compound heterozygous mutation in the TRMT10C gene on chromosome 3q12.3.

Identifier: DOID:0111471
Synonyms: COMBINED OXIDATIVE PHOSPHORYLATION DEFECT TYPE 30; COXPD30; TRMT10C-RELATED CONDITION
Parent terms: is a autosomal recessive disease; is a combined oxidative phosphorylation deficiency
Evidence codes: IEA electronic annotation

Associated genes (1):
- Trmt10c (tRNA methyltransferase 10C, mitochondrial RNase P subunit): implicated via orthology, IEA based on TRMT10C (Hsa), rswl (Dme)
